Gene list: LINC002481
Species: Homo sapiens
Database: Enrichr library lncHUB lncRNA Co-Expression
Set type: genes whose expression correlates most with the named gene across public RNA-seq samples
Resource: https://amp.pharm.mssm.edu/lnchub/

Genes (100):
- ACER2 (alkaline ceramidase 2)
- ACOXL (acyl-CoA oxidase like)
- ACP6 (acid phosphatase 6, lysophosphatidic)
- ACSL5 (acyl-CoA synthetase long chain family member 5)
- ACSM6 (acyl-CoA synthetase medium chain family member 6)
- ADIRF (adipogenesis regulatory factor)
- ALOX5 (arachidonate 5-lipoxygenase)
- ALS2CL (ALS2 C-terminal like)
- AP1G2 (adaptor related protein complex 1 subunit gamma 2)
- ARHGAP27 (Rho GTPase activating protein 27)
- ARRDC1 (arrestin domain containing 1)
- ASCC2 (activating signal cointegrator 1 complex subunit 2)
- ATF7IP2 (activating transcription factor 7 interacting protein 2)
- B3GNT3 (UDP-GlcNAc:betaGal beta-1,3-N-acetylglucosaminyltransferase 3)
- BCAT2 (branched chain amino acid transaminase 2)
- BICDL2 (BICD family like cargo adaptor 2)
- BLOC1S4 (biogenesis of lysosomal organelles complex 1 subunit 4)
- BTBD16 (BTB domain containing 16)
- CAPN8 (calpain 8)
- CARD11 (caspase recruitment domain family member 11)
- CBY2 (chibby family member 2)
- CLDN7 (claudin 7)
- CNKSR1 (connector enhancer of kinase suppressor of Ras 1)
- CYP4B1 (cytochrome P450 family 4 subfamily B member 1)
- CYP4F12 (cytochrome P450 family 4 subfamily F member 12)
- DENND2D (DENN domain containing 2D)
- EFHD2 (EF-hand domain family member D2)
- ELF3 (E74 like ETS transcription factor 3)
- ELMO3 (engulfment and cell motility 3)
- ENGASE (endo-beta-N-acetylglucosaminidase)
- ESRP2 (epithelial splicing regulatory protein 2)
- FOXQ1 (forkhead box Q1)
- GAK (cyclin G associated kinase)
- GALE (UDP-galactose-4-epimerase)
- GALNT12 (polypeptide N-acetylgalactosaminyltransferase 12)
- GPX2 (glutathione peroxidase 2)
- IL17RE (interleukin 17 receptor E)
- IRF3 (interferon regulatory factor 3)
- KCNN4 (potassium calcium-activated channel subfamily N member 4)
- KRT7 (keratin 7)
- KRTAP5-9 (keratin associated protein 5-9)
- KRTCAP3 (keratinocyte associated protein 3)
- LIPH (lipase H)
- LLGL2 (LLGL scribble cell polarity complex component 2)
- LPCAT4 (lysophosphatidylcholine acyltransferase 4)
- MKRN2OS (MKRN2 opposite strand)
- MST1R (macrophage stimulating 1 receptor)
- NADSYN1 (NAD synthetase 1)
- NPIPB15 (nuclear pore complex interacting protein family member B15)
- OR13A1 (olfactory receptor family 13 subfamily A member 1)
- OR5M11 (olfactory receptor family 5 subfamily M member 11)
- OR9K2 (olfactory receptor family 9 subfamily K member 2)
- PLA2G10 (phospholipase A2 group X)
- PLA2G2F (phospholipase A2 group IIF)
- PLEKHN1 (pleckstrin homology domain containing N1)
- PPARG (peroxisome proliferator activated receptor gamma)
- PPFIBP2 (PPFIB scaffold protein 2)
- PSCA (prostate stem cell antigen)
- PTK6 (protein tyrosine kinase 6)
- PWWP2B (PWWP domain containing 2B)
- RAB25 (RAB25, member RAS oncogene family)
- RIPK3 (receptor interacting serine/threonine kinase 3)
- RNF128 (ring finger protein 128)
- S100A6 (S100 calcium binding protein A6)
- S100P (S100 calcium binding protein P)
- SERINC2 (serine incorporator 2)
- SH2D3A (SH2 domain containing 3A)
- SH2D4A (SH2 domain containing 4A)
- SH3GLB2 (SH3 domain containing GRB2 like, endophilin B2)
- SIRT7 (sirtuin 7)
- SLC29A3 (solute carrier family 29 member 3)
- SMIM22 (small integral membrane protein 22)
- SNCG (synuclein gamma)
- SNX31 (sorting nexin 31)
- SPINK1 (serine peptidase inhibitor Kazal type 1)
- SPIRE2 (spire type actin nucleation factor 2)
- SRC (SRC proto-oncogene, non-receptor tyrosine kinase)
- SRMS (src-related kinase lacking C-terminal regulatory tyrosine and N-terminal myristylation sites)
- SSH3 (slingshot protein phosphatase 3)
- STXBP2 (syntaxin binding protein 2)
- SYT8 (synaptotagmin 8)
- SYTL1 (synaptotagmin like 1)
- TBC1D3C (TBC1 domain family member 3C)
- TBC1D3F (TBC1 domain family member 3F)
- TBC1D3H (TBC1 domain family member 3H)
- THEM6 (thioesterase superfamily member 6)
- TLCD1 (TLC domain containing 1)
- TMC6 (transmembrane channel like 6)
- TMC7 (transmembrane channel like 7)
- TMEM184A (transmembrane protein 184A)
- TRABD (TraB domain containing)
- TRAK1 (trafficking kinesin protein 1)
- TRIM31 (tripartite motif containing 31)
- UNC93B1 (unc-93B1 regulator of TLR signaling)
- UPK1A (uroplakin 1A)
- UPK2 (uroplakin 2)
- VAMP8 (vesicle associated membrane protein 8)
- VASP (vasodilator stimulated phosphoprotein)
- VSIG2 (V-set and immunoglobulin domain containing 2)
- ZNF816-ZNF321P (ZNF816-ZNF321P readthrough)
